# tryptophan 5-monooxygenase activity

Organism: Caenorhabditis elegans
Source: Gene Ontology annotations
Aspect: molecular function
Evidence codes: EXP inferred from experiment; IBA biological aspect of ancestor; IDA direct assay; IEA electronic annotation

Catalysis of the reaction: L-tryptophan + tetrahydrobiopterin + O2 = 5-hydroxy-L-tryptophan + 4-alpha-hydroxytetrahydrobiopterin + H2O.

Genes annotated directly (1):
- pah-1 (Phenylalanine-4-hydroxylase): enables, EXP PMID:10928216; IDA PMID:18460651; IEA; IBA

Identifier: GO:0004510
Synonyms: L-tryptophan hydroxylase activity
Parent terms: is a oxidoreductase activity, acting on paired donors, with incorporation or reduction of molecular oxygen, reduced pteridine as one donor, and incorporation of one atom of oxygen
